RFX5 (regulatory factor X5)
Homo sapiens, TransmiR v3, ChIP-seq

Level 1: binding at a predicted promoter (131):
- hsa-mir-3648-1
- hsa-mir-6883
- hsa-mir-30c-1
- hsa-mir-449b
- hsa-mir-30e
- hsa-mir-339
- hsa-mir-5088
- hsa-mir-24-2
- hsa-mir-568
- hsa-mir-449c
- hsa-mir-630
- hsa-mir-342
- hsa-mir-3198-2
- hsa-mir-24-1
- hsa-mir-7-3
- hsa-mir-8066
- hsa-mir-129-2
- hsa-mir-4527
- hsa-mir-3688-2
- hsa-mir-5787
- hsa-mir-6724-1
- hsa-mir-6745
- hsa-mir-4520-2
- hsa-mir-4793
- hsa-mir-4655
- hsa-mir-185
- hsa-mir-3158-1
- hsa-mir-3529
- hsa-mir-106b
- hsa-mir-25
- hsa-mir-6721
- hsa-mir-10393
- hsa-mir-4667
- hsa-mir-6881
- hsa-let-7c
- hsa-mir-6794
- hsa-mir-1250
- hsa-mir-22
- hsa-mir-4640
- hsa-mir-4466
- hsa-mir-29b-2
- hsa-mir-4999
- hsa-mir-10396a
- hsa-mir-3142
- hsa-mir-345
- hsa-mir-1293
- hsa-mir-3163
- hsa-mir-212
- hsa-mir-449a
- hsa-mir-641
- hsa-mir-4672
- hsa-mir-3619
- hsa-mir-4757
- hsa-mir-770
- hsa-mir-99a
- hsa-mir-548v
- hsa-mir-564
- hsa-mir-7150
- hsa-mir-4761
- hsa-mir-6800
- hsa-mir-6796
- hsa-mir-330
- hsa-mir-3150a
- hsa-mir-4746
- hsa-mir-4796
- hsa-mir-3158-2
- hsa-mir-107
- hsa-mir-3646
- hsa-mir-4516
- hsa-mir-146a
- hsa-mir-1255b-2
- hsa-mir-6751
- hsa-mir-548i-2
- hsa-mir-3649
- hsa-mir-4735
- hsa-mir-6724-4
- hsa-mir-10396b
- hsa-mir-27b
- hsa-mir-149
- hsa-mir-3193
- hsa-mir-4706
- hsa-mir-4442
- hsa-mir-563
- hsa-mir-5004
- hsa-mir-27a
- hsa-mir-3614
- hsa-mir-4779
- hsa-mir-1255a
- hsa-mir-6867
- hsa-mir-10525
- hsa-mir-338
- hsa-mir-657
- hsa-mir-6529
- hsa-mir-6784
- hsa-mir-548f-3
- hsa-mir-6832
- hsa-mir-6737
- hsa-mir-601
- hsa-mir-659
- hsa-mir-6724-2
- hsa-mir-4521
- hsa-mir-3134
- hsa-mir-93
- hsa-mir-181c
- hsa-mir-6069
- hsa-mir-125b-2
- hsa-mir-3124
- hsa-mir-670
- hsa-mir-4763
- hsa-mir-6724-3
- hsa-mir-6719
- hsa-mir-12136
- hsa-mir-23b
- hsa-mir-181d
- hsa-mir-4427
- hsa-mir-3648-2
- hsa-mir-10401
- hsa-mir-4479
- hsa-mir-548f-1
- hsa-mir-3143
- hsa-let-7b
- hsa-mir-548s
- hsa-mir-23a
- hsa-mir-4687
- hsa-let-7a-3
- hsa-mir-6081
- hsa-mir-639
- hsa-mir-29c
- hsa-mir-5706
- hsa-mir-6829
- hsa-mir-132

Level 2: binding at a promoter supported by high-throughput data (132):
- hsa-mir-101-2
- hsa-mir-1178
- hsa-mir-1180
- hsa-mir-1181
- hsa-mir-1252
- hsa-mir-1288
- hsa-mir-1290
- hsa-mir-1291
- hsa-mir-1307
- hsa-mir-130b
- hsa-mir-148b
- hsa-mir-181a-2
- hsa-mir-181b-2
- hsa-mir-1908
- hsa-mir-194-1
- hsa-mir-21
- hsa-mir-2110
- hsa-mir-2116
- hsa-mir-215
- hsa-mir-2278
- hsa-mir-301a
- hsa-mir-301b
- hsa-mir-30a
- hsa-mir-30b
- hsa-mir-30c-2
- hsa-mir-30d
- hsa-mir-3115
- hsa-mir-3122
- hsa-mir-3136
- hsa-mir-3140
- hsa-mir-3146
- hsa-mir-3153
- hsa-mir-3160-1
- hsa-mir-3162
- hsa-mir-3165
- hsa-mir-3181
- hsa-mir-3652
- hsa-mir-3655
- hsa-mir-3916
- hsa-mir-3940
- hsa-mir-4258
- hsa-mir-4307
- hsa-mir-4423
- hsa-mir-4444-1
- hsa-mir-4451
- hsa-mir-4452
- hsa-mir-4453
- hsa-mir-4459
- hsa-mir-4461
- hsa-mir-4485
- hsa-mir-4506
- hsa-mir-4511
- hsa-mir-4512
- hsa-mir-4517
- hsa-mir-4525
- hsa-mir-454
- hsa-mir-4642
- hsa-mir-4646
- hsa-mir-4653
- hsa-mir-4666a
- hsa-mir-4680
- hsa-mir-4690
- hsa-mir-4691
- hsa-mir-4695
- hsa-mir-4709
- hsa-mir-4721
- hsa-mir-4727
- hsa-mir-4729
- hsa-mir-4748
- hsa-mir-4750
- hsa-mir-4756
- hsa-mir-4786
- hsa-mir-4800
- hsa-mir-5009
- hsa-mir-5094
- hsa-mir-5187
- hsa-mir-548an
- hsa-mir-548ao
- hsa-mir-548e
- hsa-mir-548l
- hsa-mir-5682
- hsa-mir-581
- hsa-mir-597
- hsa-mir-628
- hsa-mir-629
- hsa-mir-635
- hsa-mir-637
- hsa-mir-638
- hsa-mir-640
- hsa-mir-6501
- hsa-mir-6514
- hsa-mir-6515
- hsa-mir-6516
- hsa-mir-658
- hsa-mir-6729
- hsa-mir-6747
- hsa-mir-6749
- hsa-mir-6750
- hsa-mir-6752
- hsa-mir-6759
- hsa-mir-6762
- hsa-mir-6766
- hsa-mir-6767
- hsa-mir-6778
- hsa-mir-6783
- hsa-mir-6791
- hsa-mir-6793
- hsa-mir-6802
- hsa-mir-6803
- hsa-mir-6804
- hsa-mir-6807
- hsa-mir-6812
- hsa-mir-6825
- hsa-mir-6833
- hsa-mir-6839
- hsa-mir-6840
- hsa-mir-6851
- hsa-mir-6855
- hsa-mir-6857
- hsa-mir-6878
- hsa-mir-6891
- hsa-mir-7109
- hsa-mir-7113
- hsa-mir-7114
- hsa-mir-761
- hsa-mir-7706
- hsa-mir-7847
- hsa-mir-7856
- hsa-mir-7976
- hsa-mir-8086
- hsa-mir-922
- hsa-mir-942
